Gene list: rfx5
Species: Homo sapiens
Database: Harmonizome dataset GeneRIF Biological Term Annotations
Description: regulatory factor X, 5 (influences HLA class II expression). A lack of MHC-II expression results in a severe immunodeficiency syndrome called MHC-II deficiency, or the bare lymphocyte syndrome (BLS; MIM 209920). At least 4 complementation groups have been identified in B-cell lines established from patients with BLS. The molecular defects in complementation groups B, C, and D all lead to a deficiency in RFX, a nuclear protein complex that binds to the X box of MHC-II promoters. The lack of RFX binding activity in complementation group C results from mutations in the RFX5 gene encoding the 75-kD subunit of RFX (Steimle et al., 1995). RFX5 is the fifth member of the growing family of DNA-binding proteins sharing a novel and highly characteristic DNA-binding domain called the RFX motif. Multiple alternatively spliced transcript variants have been found but the full-length natures of only two have been determined. [provided by RefSeq, Jul 2008] (NCBI Entrez Gene Database, 5993)
Set type: biological term
Association: gene-biological term associations from literature-supported statements describing functions of genes
Measurement: association by literature curation

Genes (10):
- PRMT6 (protein arginine methyltransferase 6)
- RFX5 (regulatory factor X5)
- COL1A2 (collagen type I alpha 2 chain)
- RFXANK (regulatory factor X associated ankyrin containing protein)
- RFX1 (regulatory factor X1)
- HDAC2 (histone deacetylase 2)
- SIRT1 (sirtuin 1)
- CIITA (class II major histocompatibility complex transactivator)
- RFXAP (regulatory factor X associated protein)
- HLA-DQA1 (major histocompatibility complex, class II, DQ alpha 1)
